Relations of Homo sapiens ERBB2 in curated interaction databases, through Pathway Commons

ERBB2 interacts with AARSD1 (IntAct/BioGRID) [PMID 25036637, 31980649]; AATK (IntAct/BioGRID) [PMID 31980649]; ABCB5 (BioGRID) [PMID 28205554]; ABL1 (IntAct/BioGRID) [PMID 16273093, 19275932, 22973453]; ABL2 (IntAct/BioGRID) [PMID 16273093, 19275932, 22973453]; ACBD3 (IntAct/BioGRID) [PMID 35384245]; ACP1 (IntAct/BioGRID) [PMID 31980649]; ACP3 (IntAct/HPRD) [PMID 9705354, 11067847]; ACSL3 (IntAct/BioGRID) [PMID 24189400, 35384245]; ACTB (IntAct/BioGRID) [PMID 21555369]; ACTR2 (HPRD) [PMID 17092940]; ACTR3 (HPRD) [PMID 17092940]; ACVR1 (BioGRID) [PMID 33961781]; ADGRB1 (BioGRID) [PMID 25640309]; ADRB2 (BioGRID) [PMID 22564389]; AFG3L2 (IntAct/BioGRID) [PMID 35384245]; AHSA1 (IntAct/BioGRID) [PMID 35384245]; AIP (IntAct/BioGRID) [PMID 31980649]; AKAP12 (IntAct/BioGRID) [PMID 31980649]; AKT1 (BioGRID) [PMID 28205554]; ALDH3A2 (IntAct/BioGRID) [PMID 35384245]; ALDOA (IntAct/BioGRID) [PMID 31980649]; ALDOC (IntAct/BioGRID) [PMID 31980649]; ALK (BioGRID) [PMID 30898150]; AMHR2 (BioGRID) [PMID 33961781].
ERBB2 interacts with ANKS1A (IntAct/BioGRID) [PMID 16273093]; ANKS1B (IntAct/BioGRID) [PMID 16273093]; ANXA2 (IntAct) [PMID 24189400]; ANXA6 (IntAct/BioGRID) [PMID 25640309]; AP1M2 (IntAct) [PMID 34591642]; AP2B1 (BioGRID) [PMID 16314522]; AP3B2 (IntAct/BioGRID) [PMID 31980649]; APBB1 (IntAct/BioGRID) [PMID 16273093]; APBB3 (IntAct/BioGRID) [PMID 16273093]; APEX1 (BioGRID) [PMID 28986522]; APLP1 (IntAct/BioGRID) [PMID 31980649]; APOA1 (BIND) [PMID 15380516]; APP (IntAct/BioGRID) [PMID 35384245]; AQP3 (BioGRID) [PMID 33961781]; ARF1 (IntAct/BioGRID) [PMID 31980649]; ARF4 (IntAct/BioGRID) [PMID 35384245]; ARF5 (IntAct/BioGRID) [PMID 31980649]; ARHGEF2 (IntAct/BioGRID) [PMID 35384245]; ARHGEF5 (IntAct/BioGRID) [PMID 35384245]; ARL15 (BioGRID) [PMID 33961781]; ARL4D (BioGRID) [PMID 33961781]; ARNT (BioGRID) [PMID 28205554]; ASPSCR1 (IntAct) [PMID 34591642]; ASRGL1 (IntAct/BioGRID) [PMID 31980649]; ATAD3A (IntAct/BioGRID) [PMID 24189400, 35384245].
ERBB2 interacts with ATAD3B (IntAct/BioGRID) [PMID 35384245]; ATF2 (BIND) [PMID 15546613]; ATM (BIND) [PMID 15380516]; ATP1A1 (IntAct/BioGRID) [PMID 24189400, 26496610, 35384245]; ATP1B3 (IntAct/BioGRID) [PMID 35384245]; ATP2A2 (IntAct) [PMID 24189400]; ATP2A3 (IntAct) [PMID 24189400]; ATP5F1C (IntAct/BioGRID) [PMID 24189400, 35384245]; ATP6AP1 (IntAct/BioGRID) [PMID 25640309]; ATP6V0C (IntAct/BioGRID) [PMID 31980649]; AURKA (BioGRID) [PMID 28205554]; BAAT (IntAct/BioGRID) [PMID 24412244]; BAIAP3 (IntAct) [PMID 25640309]; BCAR1 (BioGRID) [PMID 26716506]; BCAR3 (IntAct/BioGRID) [PMID 16273093]; BCL6 (BIND) [PMID 15531890, 15577913]; BCR (IntAct) [PMID 34591642]; BECN1 (BioGRID) [PMID 23703612, 28205554, 28351972]; BIRC2 (BIND) [PMID 15380516]; BIRC3 (BIND) [PMID 15380516]; BLK (IntAct/BioGRID) [PMID 16273093, 22973453]; BLNK (IntAct/BioGRID) [PMID 16273093, 22973453]; BMX (IntAct/BioGRID) [PMID 16273093]; BNIP1 (IntAct/BioGRID) [PMID 31980649]; BPIFB4 (BIND) [PMID 15380516].
ERBB2 interacts with BTC (IntAct/BioGRID/HPRD) [PMID 9662041, 25241761]; BTRC (BioGRID) [PMID 33995662]; C11orf52 (BioGRID) [PMID 34079125]; C20orf141 (BIND) [PMID 15380516]; C9orf72 (IntAct) [PMID 29950492]; CACYBP (IntAct/BioGRID) [PMID 25036637, 31980649]; CALM1 (IntAct/BioGRID) [PMID 15080792, 31980649, 35384245]; CALM2 (IntAct/BioGRID) [PMID 15080792, 31980649, 35384245]; CALM3 (IntAct/BioGRID) [PMID 15080792, 31980649, 35384245]; CANX (IntAct/BioGRID) [PMID 24189400, 35384245]; CAV1 (BioGRID/HPRD) [PMID 9685399, 34079125]; CBL (BIND/IntAct/BioGRID) [PMID 12574167, 15735715, 25081058, 26716506]; CBLC (BioGRID) [PMID 28205554]; CBR1 (IntAct/BioGRID) [PMID 31980649]; CCDC180 (IntAct/BioGRID) [PMID 24412244]; CCDC6 (BioGRID) [PMID 30898150]; CCDC88A (IntAct/BioGRID) [PMID 26496610]; CCDC88C (IntAct) [PMID 34591642]; CCND1 (BIND) [PMID 15380516]; CCND2 (BioGRID) [PMID 28205554]; CCNF (BioGRID) [PMID 36114006]; CCT3 (IntAct/BioGRID) [PMID 31980649]; CD44 (IntAct/BioGRID/HPRD) [PMID 11606076, 12093135, 17092940, 28205554]; CD79B (IntAct/BioGRID) [PMID 28514442, 33961781]; CD82 (BIND/BioGRID/HPRD) [PMID 14576349, 15380516].
ERBB2 interacts with CDC37 (BIND/IntAct/BioGRID) [PMID 15643424, 24189400, 25036637, 35384245]; CDC42 (BioGRID) [PMID 31871319]; CDH1 (BioGRID) [PMID 25468996]; CDH2 (BioGRID) [PMID 19033391]; CDK4 (BioGRID) [PMID 28205554]; CDK5RAP3 (IntAct/BioGRID) [PMID 35384245]; CDK6 (BioGRID) [PMID 28205554]; CDK8 (IntAct/BioGRID) [PMID 24412244]; CDKAL1 (IntAct/BioGRID) [PMID 35384245]; CDKN2B (BioGRID) [PMID 28205554]; CDKN2C (BioGRID) [PMID 28205554]; CEBPB (BIND) [PMID 15380516]; CEND1 (IntAct/BioGRID) [PMID 31980649]; CEP250 (BIND) [PMID 15380516]; CEPT1 (IntAct/BioGRID) [PMID 35384245]; CFAP298 (IntAct/BioGRID) [PMID 31980649]; CFL1 (IntAct/BioGRID) [PMID 31980649]; CFTR (IntAct) [PMID 36012204]; CHN1 (IntAct/BioGRID) [PMID 16273093]; CISH (IntAct/BioGRID) [PMID 16273093]; CKB (IntAct/BioGRID) [PMID 31980649]; CLASP2 (IntAct/BioGRID) [PMID 31980649]; CLCC1 (IntAct/BioGRID) [PMID 35384245]; CLCN6 (IntAct/BioGRID) [PMID 25640309]; CLGN (IntAct/BioGRID) [PMID 35384245].
ERBB2 interacts with CLNK (IntAct/BioGRID) [PMID 16273093]; CLTC (IntAct/BioGRID) [PMID 16314522]; CLU (BIND) [PMID 15380516]; CNGB3 (BIND) [PMID 15380516]; CNP (IntAct/BioGRID) [PMID 35384245]; COL9A2 (IntAct/BioGRID) [PMID 31980649]; COL9A3 (IntAct/BioGRID) [PMID 31980649]; CPNE1 (BIND) [PMID 15380516]; CPNE3 (BioGRID) [PMID 26719032]; CRIP2 (IntAct/BioGRID) [PMID 31980649]; CRK (IntAct/BioGRID) [PMID 16273093, 22973453]; CRKL (IntAct/BioGRID) [PMID 16273093, 22973453]; CRYBG1 (BioGRID) [PMID 33961781]; CSDE1 (IntAct/BioGRID) [PMID 31980649]; CSK (IntAct) [PMID 9461599]; CSNK2A1 (BIND) [PMID 15380516]; CSTF3 (BIND) [PMID 15380516]; CTNNB1 (BIND/BioGRID/HPRD) [PMID 7702605, 11245482, 11950845, 15304487]; CTSD (BIND) [PMID 15380516]; CUL3 (BioGRID) [PMID 35563538]; CUL4A (BioGRID) [PMID 32235678]; CUL5 (IntAct/DIP/BioGRID) [PMID 19933325]; CX3CL1 (BioGRID) [PMID 33961781]; CXCL8 (BioGRID) [PMID 7907421]; CYLC2 (IntAct/BioGRID) [PMID 24412244].
ERBB2 interacts with CYP17A1 (IntAct/BioGRID) [PMID 25640309]; CYP24A1 (BIND) [PMID 15380516]; DAB1 (IntAct/BioGRID) [PMID 16273093]; DDB2 (BIND) [PMID 15380516]; DDR1 (BioGRID) [PMID 30898150]; DEPTOR (BioGRID) [PMID 33995662]; DERA (IntAct) [PMID 34591642]; DHCR7 (IntAct) [PMID 24189400]; DLG2 (BIND) [PMID 15380516]; DLG4 (BioGRID/HPRD) [PMID 10839362]; DNAJA1 (IntAct/BioGRID) [PMID 24189400, 35384245]; DNAJA2 (IntAct/BioGRID) [PMID 24189400, 35384245]; DNAJA3 (IntAct/BioGRID) [PMID 35384245]; DNAJB11 (IntAct/BioGRID) [PMID 35384245]; DNAJB12 (IntAct/BioGRID) [PMID 35384245]; DNAJB2 (IntAct) [PMID 24189400]; DNAJB6 (IntAct) [PMID 24189400]; DNAJB8 (IntAct) [PMID 24189400]; DNAJC10 (IntAct) [PMID 24189400]; DNM2 (IntAct) [PMID 16314522]; DOCK7 (BioGRID) [PMID 18426980]; DOK1 (IntAct/BioGRID) [PMID 16273093]; DOK4 (IntAct/BioGRID) [PMID 16273093]; DOK6 (IntAct/BioGRID) [PMID 16273093]; DSG2 (IntAct/BioGRID) [PMID 34591612].
ERBB2 interacts with DST (IntAct/BioGRID) [PMID 31980649]; DTWD2 (IntAct/BioGRID) [PMID 26186194, 28514442, 33961781]; DTX2 (BioGRID) [PMID 35198878]; DUSP14 (IntAct/BioGRID) [PMID 28065597]; DUSP18 (IntAct/BioGRID) [PMID 28065597]; DUSP19 (IntAct/BioGRID) [PMID 28065597]; E2F1 (BIND) [PMID 10766737, 11799066, 11799067]; E2F2 (BIND) [PMID 10766737]; E2F3 (BIND) [PMID 10766737]; E2F4 (BIND) [PMID 10766737, 11799066, 11799067, 15525513, 15782160]; EBAG9 (BIND) [PMID 15380516]; EEA1 (IntAct/BioGRID) [PMID 16314522]; EEF1G (IntAct/BioGRID) [PMID 26496610]; EFNB1 (IntAct/BioGRID) [PMID 22279592, 33961781]; EGF (BioGRID) [PMID 12093292]; EGFR (BIND/IntAct/DIP/BioGRID/HPRD) [PMID 1346931, 7531698, 7797556, 8665853, 9461599, 10233167 and 29 more]; EGLN1 (IntAct/BioGRID) [PMID 35384245]; EHD1 (BIND) [PMID 15380516]; EIF2S1 (IntAct/BioGRID) [PMID 35384245]; EIF4EBP1 (IntAct/BioGRID) [PMID 35384245]; EIF6 (BIND) [PMID 15380516]; ELAVL1 (IntAct/BioGRID) [PMID 35384245]; EMD (IntAct/BioGRID) [PMID 35384245]; ENPP2 (BIND) [PMID 15380516]; EPHA1 (BioGRID) [PMID 30898150].
ERBB2 interacts with EPHA2 (BioGRID) [PMID 28205554, 30898150]; EPHA3 (BioGRID) [PMID 30898150]; EPHA4 (BioGRID) [PMID 30898150]; EPHA5 (BioGRID) [PMID 30898150]; EPHB1 (BioGRID) [PMID 30898150]; EPHB2 (BioGRID) [PMID 30898150]; EPHB3 (BioGRID) [PMID 30898150]; EPHB6 (BioGRID) [PMID 30898150]; EPS15 (IntAct) [PMID 16314522]; ERBB3 (IntAct/DIP/BioGRID/HPRD) [PMID 7592681, 8665853, 8702572, 8816440, 9130710, 10572067 and 28 more]; ERBB4 (IntAct/DIP/BioGRID/HPRD) [PMID 8816440, 10572067, 10839362, 16767099, 21203579, 24557338 and 3 more]; ERBIN (BIND/BioGRID) [PMID 10878805, 11278603, 12379659, 12444095, 22564389, 25288731]; ERG28 (IntAct/BioGRID) [PMID 31980649]; ERGIC3 (BIND) [PMID 15380516]; ERLIN2 (IntAct/BioGRID) [PMID 35384245]; ERRFI1 (BIND/IntAct/BioGRID) [PMID 15856022, 24189400, 25640309, 35384245]; ESR1 (BIND/BioGRID/HPRD) [PMID 15173068, 15304487]; ESRRB (BioGRID) [PMID 24189400]; ETS2 (BIND) [PMID 12637547]; EXT1 (BIND) [PMID 15380516]; EZR (IntAct/BioGRID) [PMID 24658140, 27029001]; FAM171A1 (IntAct/BioGRID) [PMID 35384245]; FAM241B (IntAct/BioGRID) [PMID 31980649]; FBP1 (IntAct/BioGRID) [PMID 24412244]; FBXO7 (BioGRID) [PMID 27503909].
ERBB2 interacts with FBXW7 (BioGRID) [PMID 33658012]; FER (IntAct/BioGRID) [PMID 16273093, 22973453]; FES (BioGRID) [PMID 22973453]; FGF4 (BIND) [PMID 15380516]; FGFR1 (BIND/BioGRID) [PMID 15380516, 30898150]; FGFR2 (BioGRID) [PMID 30898150]; FGFR3 (BioGRID) [PMID 30898150]; FGFR4 (BioGRID) [PMID 28205554, 30898150]; FGR (IntAct/BioGRID) [PMID 16273093, 22973453]; FHL3 (IntAct/BioGRID) [PMID 35384245]; FKBP1A (IntAct/BioGRID) [PMID 31980649]; FKBP3 (IntAct/BioGRID) [PMID 31980649]; FKBP5 (IntAct) [PMID 25036637]; FKBP8 (IntAct/BioGRID) [PMID 31980649, 35384245]; FLI1 (BIND) [PMID 15380516]; FLNB (IntAct/BioGRID) [PMID 31980649]; FLOT1 (BioGRID) [PMID 34079125]; FLRT1 (BIND) [PMID 15380516]; FLT3 (BioGRID) [PMID 30898150]; FLT4 (BioGRID) [PMID 30898150]; FOSL1 (BIND) [PMID 15380516]; FRAT2 (IntAct/BioGRID) [PMID 24412244]; FRS3 (BioGRID) [PMID 23279575]; FTSJ1 (IntAct/BioGRID) [PMID 35384245]; FYN (IntAct) [PMID 24815698].
ERBB2 interacts with FZR1 (BioGRID) [PMID 28205554]; GAB1 (BioGRID) [PMID 23612964]; GABARAPL1 (IntAct/BioGRID) [PMID 31980649]; GABARAPL2 (IntAct/BioGRID) [PMID 31980649]; GAL (BIND) [PMID 15380516]; GAPDH (IntAct/BioGRID) [PMID 24658140, 31980649]; GJA1 (BioGRID) [PMID 34079125]; GLCE (IntAct/BioGRID) [PMID 25640309]; GLIS2 (BioGRID) [PMID 28205554]; GLRX3 (IntAct/BioGRID) [PMID 31980649]; GLUD1 (IntAct/BioGRID) [PMID 35384245]; GMPR2 (IntAct/BioGRID) [PMID 25640309, 31980649]; GNB1 (IntAct) [PMID 24189400]; GNB2 (IntAct) [PMID 24189400]; GNB3 (IntAct) [PMID 24189400]; GNB4 (IntAct) [PMID 24189400]; GPM6B (IntAct/BioGRID) [PMID 31980649]; GRAP2 (IntAct/BioGRID) [PMID 16273093, 22973453, 25241761]; GRB10 (BioGRID) [PMID 22973453]; GRB14 (BioGRID) [PMID 22973453]; GRB2 (BIND/IntAct/BioGRID/HPRD) [PMID 8665853, 9710588, 9756944, 10938266, 11606575, 16273093 and 9 more]; GRB7 (IntAct/BioGRID) [PMID 7907978, 9079677, 12061724, 12975581, 16273093, 17875712 and 1 more]; GRK2 (IntAct/BioGRID) [PMID 31980649]; GRM1 (BioGRID) [PMID 28205554]; GSN (IntAct/BioGRID) [PMID 31980649].
ERBB2 interacts with GSTP1 (BIND) [PMID 15380516]; GTF2E2 (BIND) [PMID 15380516]; GTF2H1 (BIND) [PMID 15380516]; H3-3A (BIND) [PMID 15311210]; H3-3B (BIND) [PMID 15311210]; HACD3 (IntAct) [PMID 24189400]; HAVCR2 (IntAct/BioGRID) [PMID 28514442]; HAX1 (IntAct/BioGRID) [PMID 32877691, 35384245]; HBB (BIND) [PMID 15380516]; HBE1 (BIND) [PMID 15380516]; HCK (BioGRID) [PMID 22973453]; HCST (BioGRID) [PMID 33961781]; HDAC6 (IntAct/BioGRID) [PMID 20029029, 31980649]; HDLBP (IntAct/BioGRID) [PMID 25640309]; HERPUD1 (BIND) [PMID 15380516]; HEY1 (BIND) [PMID 15380516]; HGF (BioGRID) [PMID 28205554]; HLA-A (HPRD) [PMID 10593938]; HNRNPH2 (IntAct) [PMID 24189400]; HNRNPL (BioGRID) [PMID 28611215]; HPSE (IntAct/BioGRID) [PMID 26496610]; HRAS (BioGRID) [PMID 30655611]; HSD17B12 (IntAct/BioGRID) [PMID 35384245]; HSD17B3 (IntAct/BioGRID) [PMID 24412244]; HSD17B4 (IntAct/BioGRID) [PMID 35384245].
ERBB2 interacts with HSH2D (BioGRID) [PMID 22973453]; HSP90AA1 (BIND/IntAct/DIP/BioGRID/HPRD) [PMID 11071886, 12006493, 15643424, 16144943, 17239458, 18655187 and 12 more]; HSP90AB1 (IntAct/BioGRID) [PMID 20650008, 22939624, 24189400, 28369073, 35384245, 36279628]; HSP90AB2P (IntAct/BioGRID) [PMID 35384245]; HSP90B1 (IntAct/DIP/BioGRID/HPRD) [PMID 8617772, 23995768, 25898135]; HSPA1A (BioGRID) [PMID 31980649, 35384245]; HSPA1B (BioGRID) [PMID 31980649, 35384245]; HSPA4 (BioGRID) [PMID 12006493, 17239458, 21503962]; HSPA4L (IntAct/BioGRID) [PMID 35384245]; HSPA5 (IntAct/BioGRID) [PMID 24189400, 31980649, 35384245]; HSPA7 (BioGRID) [PMID 31980649, 35384245]; HSPA8 (BIND) [PMID 15643424]; HSPA9 (IntAct/BioGRID) [PMID 31980649]; HSPD1 (IntAct/BioGRID) [PMID 31980649]; HYOU1 (IntAct/BioGRID) [PMID 35384245]; IARS1 (IntAct/BioGRID) [PMID 25640309]; IDH3B (BIND) [PMID 15380516]; IFNA1 (IntAct) [PMID 31585087]; IFNA13 (IntAct) [PMID 31585087]; IGDCC4 (BioGRID) [PMID 33961781]; IGF1R (BioGRID) [PMID 17307140, 30898150]; IGF2 (BIND) [PMID 15380516]; IGF2-AS (BIND) [PMID 15380516]; IL13RA2 (IntAct/BioGRID) [PMID 25640309]; IL4R (IntAct/BioGRID) [PMID 28514442].
ERBB2 interacts with IL6ST (BioGRID/HPRD) [PMID 9590694, 11821958]; ILF3 (IntAct/BioGRID) [PMID 31980649]; ILKAP (IntAct/BioGRID) [PMID 28065597]; ILVBL (IntAct/BioGRID) [PMID 35384245]; INPPL1 (BioGRID) [PMID 22973453]; INSR (BioGRID) [PMID 30898150]; INSRR (BioGRID) [PMID 30898150, 33961781]; IQGAP1 (IntAct) [PMID 21724847]; IRF2BP2 (IntAct/BioGRID) [PMID 31980649]; IRS1 (IntAct/BioGRID) [PMID 16273093]; IRS4 (IntAct/BioGRID) [PMID 16273093]; ITGA5 (HPRD) [PMID 15757908]; ITGAV (BioGRID) [PMID 26222911]; ITGB1 (BioGRID) [PMID 12600989]; ITGB4 (HPRD) [PMID 9344587, 10744756, 11331299, 11375975]; ITK (IntAct/BioGRID) [PMID 16273093, 22973453]; ITPKA (IntAct/BioGRID) [PMID 31980649]; ITPR1 (IntAct/BioGRID) [PMID 31980649]; JAK1 (IntAct/BioGRID) [PMID 16273093]; JAK2 (BioGRID/HPRD) [PMID 10938266, 11940572]; JMJD4 (IntAct/BioGRID) [PMID 31980649]; JPH2 (BIND) [PMID 15380516]; JUN (BIND) [PMID 15546613]; JUP (IntAct/BioGRID/HPRD) [PMID 7702605, 25241761]; KCNJ2 (IntAct) [PMID 32541000].
ERBB2 interacts with KCNK3 (IntAct) [PMID 36012204]; KCTD6 (IntAct/BioGRID) [PMID 31980649]; KDELR2 (IntAct/BioGRID) [PMID 24189400, 28205554]; KIF5C (IntAct/BioGRID) [PMID 35384245]; KLC1 (IntAct/BioGRID) [PMID 31980649]; KLC4 (IntAct/BioGRID) [PMID 35384245]; KLK5 (IntAct/BioGRID) [PMID 25640309]; KPNB1 (IntAct/BioGRID) [PMID 16314522]; KRAS (BioGRID) [PMID 34079125]; L1CAM (BioGRID) [PMID 22815787]; LATS2 (BioGRID) [PMID 28205554]; LCK (BioGRID) [PMID 22973453]; LCP2 (BioGRID) [PMID 22973453]; LGALS8 (IntAct/BioGRID) [PMID 31980649]; LIFR (IntAct) [PMID 31585087]; LMO1 (BIND) [PMID 15380516]; LPAR6 (BioGRID) [PMID 26186194]; LPCAT4 (IntAct/BioGRID) [PMID 31980649]; LRCH3 (IntAct) [PMID 34591642]; LRIG1 (IntAct/BioGRID) [PMID 15282549, 15345710, 20126551, 23723069]; LRIG3 (IntAct/BioGRID) [PMID 20126551, 23723069]; LRPPRC (IntAct/BioGRID) [PMID 24189400, 35384245]; LRRC40 (IntAct/BioGRID) [PMID 35384245]; LRRC7 (IntAct/BioGRID) [PMID 31980649]; LYN (BioGRID) [PMID 22973453, 34079125].
ERBB2 interacts with LYPD3 (IntAct/BioGRID) [PMID 25640309]; MACROH2A1 (IntAct/BioGRID) [PMID 22589551]; MAP2K1 (IntAct/BioGRID) [PMID 24412244]; MAP2K3 (BioGRID) [PMID 28205554]; MAP2K5 (BioGRID) [PMID 28205554]; MAPK8IP1 (IntAct/BioGRID) [PMID 16273093, 31980649]; MAPK8IP2 (IntAct/BioGRID) [PMID 16273093]; MAS1 (IntAct/BioGRID) [PMID 28514442]; MATK (IntAct/BioGRID/HPRD) [PMID 9461599, 12122014, 16273093]; MBD2 (BIND) [PMID 14633992]; MCL1 (BioGRID) [PMID 26921175]; MDH1 (IntAct/BioGRID) [PMID 31980649]; MEMO1 (IntAct) [PMID 21840311]; MEN1 (BIND) [PMID 15380516]; MEPCE (IntAct/BioGRID) [PMID 31980649]; MERTK (BioGRID) [PMID 30898150]; MET (DIP/BioGRID) [PMID 25326665, 30898150]; MGST1 (IntAct) [PMID 24189400]; MIA3 (IntAct/BioGRID) [PMID 35384245]; MICOS13 (IntAct/BioGRID) [PMID 35384245]; MKRN2 (BioGRID) [PMID 32460013]; MLF1 (IntAct) [PMID 25036637]; MLF2 (IntAct) [PMID 25036637]; MMP1 (BIND) [PMID 15380516]; MPZL2 (BioGRID) [PMID 28065597].
ERBB2 interacts with MRPL23 (BIND) [PMID 15380516]; MRTO4 (IntAct/BioGRID) [PMID 35384245]; MSN (IntAct/BioGRID) [PMID 31980649]; MST1R (BioGRID) [PMID 30898150]; MTCH1 (BioGRID) [PMID 25640309]; MTUS1 (BIND) [PMID 15380516]; MUC1 (BioGRID/HPRD) [PMID 11278868, 12939402]; MUC4 (BioGRID/HPRD) [PMID 12434309, 18381409, 25315821]; MUCL1 (IntAct/BioGRID) [PMID 25640309]; MYBL2 (BIND) [PMID 15380516]; MYC (BIND/BioGRID) [PMID 15380516, 28205554]; MYO9A (IntAct/BioGRID) [PMID 31980649]; NAA35 (IntAct) [PMID 34591642]; NAALADL2 (IntAct/BioGRID) [PMID 26186194, 28514442, 33961781]; NAT2 (IntAct/BioGRID) [PMID 25640309]; NCAM1 (BIND) [PMID 15380516]; NCK1 (IntAct/BioGRID) [PMID 22973453, 35384245]; NCK2 (IntAct/BioGRID) [PMID 16273093, 22973453]; NCOA3 (BIND) [PMID 15788656]; NCOR1 (BIND) [PMID 15531890, 15788656]; NCOR2 (BIND) [PMID 15531890]; NDUFA4 (IntAct/BioGRID) [PMID 24189400, 35384245]; NEFH (IntAct/BioGRID) [PMID 31980649]; NF2 (BioGRID/HPRD) [PMID 12118253, 28205554]; NFS1 (BIND) [PMID 15380516].
ERBB2 interacts with NHERF1 (IntAct/BioGRID) [PMID 35384245]; NINL (IntAct/BioGRID) [PMID 31980649]; NOP56 (BIND) [PMID 15380516]; NRG1 (IntAct/BioGRID/HPRD) [PMID 7592681, 8702572]; NTPCR (IntAct/BioGRID) [PMID 35384245]; NTRK1 (BioGRID) [PMID 30898150]; NTRK2 (BioGRID) [PMID 30898150]; NTRK3 (BioGRID) [PMID 30898150]; NUDC (IntAct) [PMID 25036637]; NUDCD3 (IntAct) [PMID 25036637]; NUDT16L1 (IntAct/BioGRID) [PMID 31980649]; NUP155 (IntAct/BioGRID) [PMID 35384245]; NUP93 (IntAct/BioGRID) [PMID 35384245]; NUP98 (BIND) [PMID 15380516]; NXF1 (BioGRID) [PMID 22658674]; OCLN (BioGRID) [PMID 34079125]; ODF2L (IntAct/BioGRID) [PMID 31980649]; OPALIN (BioGRID) [PMID 33961781]; OPCML (BioGRID) [PMID 22585860]; OSMR (IntAct/BioGRID) [PMID 11821958, 25241761]; P4HA1 (IntAct/BioGRID) [PMID 35384245]; PABPC1 (IntAct/BioGRID) [PMID 31980649]; PAFAH1B1 (IntAct/BioGRID) [PMID 35384245]; PAK1 (BioGRID/HPRD) [PMID 9774445]; PBK (BIND) [PMID 15380516].
ERBB2 interacts with PC (BIND/IntAct/BioGRID) [PMID 15380516, 26496610]; PCM1 (BioGRID) [PMID 30898150]; PDCD11 (IntAct/BioGRID) [PMID 31980649]; PDGFRA (BioGRID) [PMID 28205554, 30898150]; PDGFRB (BioGRID) [PMID 7531698, 30898150]; PDIA4 (IntAct/BioGRID) [PMID 35384245]; PEBP1 (IntAct/BioGRID) [PMID 31980649]; PENK (BIND) [PMID 15380516]; PFKL (IntAct/BioGRID) [PMID 35384245]; PFKP (IntAct/BioGRID) [PMID 35384245]; PGAM1 (IntAct/BioGRID) [PMID 31980649]; PGM3 (IntAct) [PMID 34591642]; PGR (BIND/IntAct) [PMID 15643424, 20876300]; PHB1 (IntAct) [PMID 24189400]; PHB2 (IntAct) [PMID 24189400]; PHF23 (IntAct/BioGRID) [PMID 25640309]; PICK1 (BioGRID/HPRD) [PMID 11278603]; PIGH (BioGRID) [PMID 33961781]; PIK3C2A (IntAct/HPRD) [PMID 10805725]; PIK3C2B (IntAct/HPRD) [PMID 10805725]; PIK3CB (IntAct/BioGRID) [PMID 35384245]; PIK3R1 (IntAct/BioGRID) [PMID 7531698, 9756944, 11331299, 12896906, 15579904, 16273093 and 4 more]; PIK3R2 (IntAct/BioGRID/HPRD) [PMID 1334406, 16273093, 16729043, 22973453, 35384245]; PIK3R3 (IntAct/BioGRID) [PMID 16273093, 22973453, 35384245]; PIN1 (BioGRID) [PMID 19077306].
ERBB2 interacts with PIN4 (IntAct/BioGRID) [PMID 31980649]; PKDREJ (IntAct) [PMID 24189400]; PKM (IntAct) [PMID 24606918]; PKP2 (IntAct) [PMID 24189400]; PLA2G2A (BioGRID) [PMID 28440478]; PLCB1 (BIND) [PMID 15380516]; PLCG1 (IntAct/BioGRID/HPRD) [PMID 1676673, 1683701, 16273093, 22973453]; PLCG2 (IntAct/BioGRID) [PMID 16273093, 22973453, 25241761]; PLD3 (IntAct/BioGRID) [PMID 35384245]; PLEKHB1 (BIND) [PMID 15380516]; PLXNB1 (IntAct) [PMID 22404908]; POLD2 (IntAct/BioGRID) [PMID 25640309]; POLR1A (IntAct) [PMID 21555369]; POLR1B (IntAct/BioGRID) [PMID 21555369, 26496610]; POU6F1 (IntAct/BioGRID) [PMID 31980649]; PPA1 (IntAct/BioGRID) [PMID 31980649]; PPM1A (IntAct/BioGRID) [PMID 28065597]; PPM1F (IntAct/BioGRID) [PMID 28065597]; PPP1R13B (BioGRID) [PMID 17875712]; PPP2CA (IntAct) [PMID 24189400]; PPP2CB (IntAct) [PMID 24189400]; PPP2R1A (IntAct) [PMID 24189400]; PRCP (BIND) [PMID 15380516]; PRDM14 (IntAct/BioGRID) [PMID 25640309]; PRDX5 (IntAct/BioGRID) [PMID 31980649].
ERBB2 interacts with PRNP (BioGRID) [PMID 36543142]; PSAP (IntAct/BioGRID) [PMID 25640309]; PSCA (BIND) [PMID 15380516]; PSMA1 (IntAct/BioGRID) [PMID 31980649]; PSMC3 (IntAct/BioGRID) [PMID 31980649]; PSMC3IP (IntAct/BioGRID) [PMID 25640309]; PSMD2 (IntAct) [PMID 25036637]; PSMD3 (BioGRID) [PMID 31013812]; PSTPIP2 (IntAct/BioGRID) [PMID 35384245]; PTDSS1 (IntAct/BioGRID) [PMID 26496610]; PTGER3 (IntAct/BioGRID) [PMID 26186194, 28514442, 33961781]; PTGES3L-AARSD1 (IntAct/BioGRID) [PMID 25036637, 31980649]; PTK2 (IntAct/BioGRID/HPRD) [PMID 11807823, 12600989, 21034468, 25241761]; PTK2B (IntAct/BioGRID/HPRD) [PMID 10713673, 25241761]; PTK6 (IntAct/DIP/BioGRID) [PMID 18719096, 20700126, 22973453]; PTK7 (IntAct/BioGRID) [PMID 30898150, 35384245]; PTPN1 (BIND) [PMID 15380516]; PTPN11 (BIND/IntAct/BioGRID/HPRD) [PMID 8959326, 9756944, 16273093, 16729043, 22973453, 28065597]; PTPN12 (IntAct) [PMID 19167335, 21376233]; PTPN18 (IntAct/HPRD) [PMID 14660651, 25081058]; PTPN22 (IntAct) [PMID 19167335]; PTPN3 (IntAct) [PMID 19167335]; PTPN6 (IntAct/BioGRID) [PMID 22973453, 28065597]; PTPRA (BioGRID) [PMID 28065597, 32062451]; PTPRB (IntAct) [PMID 19167335].
ERBB2 interacts with PTPRC (IntAct) [PMID 19167335]; PTPRG (IntAct) [PMID 19167335]; PTPRH (BioGRID) [PMID 28065597]; PTPRJ (IntAct) [PMID 19167335]; PTPRK (IntAct) [PMID 19167335]; PTPRO (IntAct) [PMID 19167335]; PTPRR (IntAct/BioGRID) [PMID 28065597]; PTPRT (IntAct/BioGRID) [PMID 28065597]; PTPRU (IntAct/BioGRID) [PMID 28065597]; PTPRZ1 (IntAct) [PMID 19167335]; PVT1 (BIND) [PMID 15380516]; PYGM (BIND) [PMID 15380516]; RAB1B (IntAct/BioGRID) [PMID 35384245]; RAB35 (BioGRID) [PMID 34079125]; RAB5C (IntAct/BioGRID) [PMID 31980649]; RAC3 (BioGRID) [PMID 31871319]; RACK1 (IntAct/BioGRID) [PMID 35384245]; RAF1 (BioGRID) [PMID 28205554]; RANBP2 (IntAct) [PMID 16314522]; RASA1 (IntAct/BioGRID) [PMID 16273093, 22973453, 24412244]; RASGRP2 (BIND) [PMID 15380516]; RASSF1 (BioGRID) [PMID 28205554]; RBL1 (BIND) [PMID 15380516]; RBL2 (BIND) [PMID 10766737, 15525513, 15861133]; RBM14 (IntAct/BioGRID) [PMID 35384245].
ERBB2 interacts with RBM15B (IntAct/BioGRID) [PMID 31980649]; RBM39 (BIND) [PMID 15380516]; RCN1 (IntAct/BioGRID) [PMID 35384245]; RDX (IntAct/BioGRID) [PMID 27029001, 35384245]; RECK (IntAct) [PMID 21255571]; RELA (BIND) [PMID 15380516]; RELT (BioGRID) [PMID 33961781]; RET (BioGRID) [PMID 30898150]; RHBDD2 (IntAct/BioGRID) [PMID 31980649]; RHOB (BioGRID) [PMID 31871319]; RHOBTB2 (IntAct/BioGRID) [PMID 25640309]; RHOD (BioGRID) [PMID 31871319]; RHOJ (BioGRID) [PMID 31871319]; RIN1 (IntAct/BioGRID) [PMID 16273093]; RIN2 (IntAct/BioGRID) [PMID 16273093]; ROR2 (BioGRID) [PMID 30898150]; RPRML (IntAct/BioGRID) [PMID 31980649]; RPS2 (IntAct) [PMID 24189400]; RPS27A (DIP/HPRD) [PMID 12239347, 19218427, 19933325]; RPS4X (IntAct) [PMID 31585087]; RPS7 (IntAct) [PMID 31585087]; RRM1 (BIND) [PMID 15380516]; RRM2B (BIND) [PMID 15380516]; RTN4 (IntAct/BioGRID) [PMID 31980649]; S100A11 (IntAct/BioGRID) [PMID 31980649].
ERBB2 interacts with S100A14 (IntAct) [PMID 24189400]; S100A16 (IntAct) [PMID 24189400]; SAFB2 (IntAct/BioGRID) [PMID 31980649]; SCARA5 (BIND) [PMID 15380516]; SCO2 (IntAct/BioGRID) [PMID 35384245]; SDC1 (BioGRID) [PMID 20181947]; SDC3 (BioGRID) [PMID 28065597]; SEC23B (IntAct/BioGRID) [PMID 35384245]; SEC24A (IntAct/BioGRID) [PMID 35384245]; SEC24B (IntAct/BioGRID) [PMID 35384245]; SEC31A (IntAct/BioGRID) [PMID 35384245]; SEC61A1 (IntAct/BioGRID) [PMID 24189400, 35384245]; SELENOK (IntAct/BioGRID) [PMID 31980649]; SEPTIN6 (IntAct/BioGRID) [PMID 35384245]; SEPTIN8 (IntAct/BioGRID) [PMID 35384245]; SERPINA3 (HPRD) [PMID 10829039]; SF1 (BIND) [PMID 15380516]; SFN (IntAct) [PMID 36931259]; SFRP4 (IntAct/BioGRID) [PMID 24412244]; SGPL1 (IntAct) [PMID 24189400]; SH2B1 (BioGRID) [PMID 22973453]; SH2B2 (IntAct/BioGRID) [PMID 16273093, 22973453]; SH2B3 (IntAct/BioGRID) [PMID 16273093, 22973453]; SH2D1A (BioGRID) [PMID 22973453]; SH2D1B (IntAct/BioGRID) [PMID 16273093, 22973453].
ERBB2 interacts with SH2D2A (IntAct/BioGRID) [PMID 16273093, 22973453]; SH2D3A (IntAct/BioGRID) [PMID 16273093]; SH2D3C (BioGRID) [PMID 22973453]; SH2D5 (IntAct/BioGRID) [PMID 16273093]; SH3BGRL (BioGRID) [PMID 16729043]; SH3BGRL3 (BIND/IntAct/HPRD) [PMID 16729043]; SH3BP2 (IntAct/BioGRID) [PMID 16273093]; SH3KBP1 (IntAct/BioGRID) [PMID 35384245]; SHB (BioGRID) [PMID 22973453]; SHC1 (BIND/IntAct/BioGRID/HPRD) [PMID 8665853, 9019162, 9590694, 9710588, 9756944, 10085134 and 8 more]; SHC2 (IntAct/BioGRID) [PMID 16273093, 22973453]; SHC3 (IntAct/BioGRID) [PMID 16273093, 22973453]; SHC4 (BioGRID) [PMID 22973453]; SHD (BioGRID) [PMID 22973453]; SLA (IntAct/BioGRID) [PMID 16273093]; SLA2 (IntAct/BioGRID) [PMID 16273093, 22973453]; SLC1A2 (BIND) [PMID 15380516]; SLC25A1 (IntAct) [PMID 24189400]; SLC25A10 (IntAct/BioGRID) [PMID 35384245]; SLC25A22 (IntAct/BioGRID) [PMID 35384245]; SLC25A3 (IntAct/BioGRID) [PMID 24189400, 35384245]; SLC25A5 (IntAct/BioGRID) [PMID 35384245]; SLC27A3 (IntAct/BioGRID) [PMID 35384245]; SLC39A7 (IntAct/BioGRID) [PMID 24189400, 35384245]; SLC3A2 (BIND/IntAct) [PMID 15380516, 24189400].
ERBB2 interacts with SLC6A5 (BIND) [PMID 15380516]; SLC7A4 (IntAct/BioGRID) [PMID 31980649]; SLCO4A1 (BIND) [PMID 15380516]; SLIRP (IntAct) [PMID 24189400]; SLITRK3 (BioGRID) [PMID 33961781]; SMAD1 (IntAct/BioGRID) [PMID 24412244]; SMIM20 (IntAct/BioGRID) [PMID 31980649]; SMPD4 (IntAct/BioGRID) [PMID 31980649]; SMURF2 (BioGRID) [PMID 35864174]; SNAP91 (IntAct/BioGRID) [PMID 31980649]; SNX9 (IntAct) [PMID 34591642]; SOCS1 (IntAct/BioGRID) [PMID 16273093, 22973453]; SOCS3 (BioGRID) [PMID 22973453]; SOCS5 (BioGRID) [PMID 22973453]; SOCS6 (BioGRID) [PMID 22973453]; SORL1 (BioGRID) [PMID 33420373]; SOS1 (HPRD) [PMID 11173924]; SPAG4 (BIND) [PMID 15380516]; SPCS1 (BioGRID) [PMID 33961781]; SPI1 (BIND) [PMID 15380516]; SPP1 (IntAct/BioGRID) [PMID 31980649]; SPTBN4 (IntAct) [PMID 24189400]; SPTLC1 (IntAct/BioGRID) [PMID 35384245]; SRC (BIND/IntAct/BioGRID/HPRD) [PMID 7542762, 7797556, 11940572, 15380516, 15788656, 17875712 and 5 more]; SRPK1 (IntAct/BioGRID) [PMID 23602568].
ERBB2 interacts with SRPRB (IntAct/BioGRID) [PMID 35384245]; SSBP1 (IntAct/BioGRID) [PMID 35384245]; SSH1 (BioGRID) [PMID 28065597]; SSR1 (IntAct) [PMID 24189400]; STAP1 (BioGRID) [PMID 22973453]; STAR (BIND) [PMID 15380516]; STAT1 (IntAct/BioGRID) [PMID 16273093, 25241761]; STAT3 (IntAct/BioGRID) [PMID 11940572, 16273093, 19372587, 20876300]; STAT5B (IntAct) [PMID 31585087]; STIM1 (IntAct/BioGRID) [PMID 35384245]; STIP1 (IntAct/BioGRID) [PMID 25036637, 31980649]; STK11 (BioGRID) [PMID 28205554]; STK24 (IntAct/BioGRID) [PMID 25640309]; STMN1 (IntAct/BioGRID) [PMID 31980649]; STMN2 (IntAct/BioGRID) [PMID 31980649]; STUB1 (BioGRID/HPRD) [PMID 12239347, 12574167, 17239458, 17875712, 26716506, 33995662]; STX6 (BioGRID) [PMID 34079125]; STYK1 (BioGRID) [PMID 30898150]; STYX (IntAct/BioGRID) [PMID 28065597]; SUGT1 (IntAct) [PMID 25036637]; SUPT6H (IntAct/BioGRID) [PMID 16273093, 22973453]; SURF4 (IntAct/BioGRID) [PMID 26496610]; SYK (IntAct/BioGRID) [PMID 16273093, 22973453]; SYNM (IntAct/BioGRID) [PMID 31980649]; SYT8 (BIND) [PMID 15380516].
ERBB2 interacts with TAB3 (IntAct) [PMID 34591642]; TACC1 (IntAct/BioGRID) [PMID 35384245]; TAF1 (BIND) [PMID 15988478]; TCEAL2 (IntAct/BioGRID) [PMID 25640309]; TCN1 (BIND) [PMID 15380516]; TEC (IntAct/BioGRID) [PMID 16273093]; TECR (IntAct/BioGRID) [PMID 35384245]; TEK (BioGRID) [PMID 30898150]; TFRC (IntAct/BioGRID) [PMID 24189400, 26496610, 35384245]; TGFA (IntAct/BioGRID/HPRD) [PMID 10918572, 25241761]; TGFB1 (IntAct/BioGRID) [PMID 24412244]; TGFBR2 (IntAct/BioGRID) [PMID 26186194, 28514442, 33961781, 34591642]; TGM3 (BIND) [PMID 15380516]; TGOLN2 (BioGRID) [PMID 35696571]; THEM6 (IntAct/BioGRID) [PMID 24189400, 35384245]; THRSP (IntAct/BioGRID) [PMID 25640309]; TICAM2 (BioGRID) [PMID 33961781]; TIMM21 (IntAct/BioGRID) [PMID 24189400, 35384245]; TIMM50 (IntAct/BioGRID) [PMID 24189400, 35384245]; TIMP1 (BioGRID) [PMID 33961781]; TLN1 (IntAct/BioGRID) [PMID 16273093]; TMA7 (IntAct/BioGRID) [PMID 31980649]; TMEM134 (IntAct/BioGRID) [PMID 31980649]; TMEM200A (BioGRID) [PMID 33961781]; TMEM230 (IntAct/BioGRID) [PMID 31980649].
ERBB2 interacts with TMEM33 (IntAct) [PMID 24189400]; TMEM41B (BIND) [PMID 15380516]; TNFAIP2 (IntAct) [PMID 24189400]; TNFRSF10B (BIND) [PMID 15380516]; TNPO1 (IntAct/BioGRID) [PMID 26496610]; TNS1 (BioGRID) [PMID 22973453]; TNS2 (IntAct/BioGRID) [PMID 16273093]; TNS3 (IntAct/BioGRID) [PMID 16273093, 22973453]; TOP3B (BioGRID) [PMID 35748872]; TP53 (BioGRID) [PMID 28205554]; TP53INP1 (BIND) [PMID 15380516]; TPR (IntAct) [PMID 34591642]; TRAF4 (BioGRID) [PMID 35864174]; TRIM5 (BIND) [PMID 15380516]; TRIM55 (BIND) [PMID 15380516]; TRIM6 (BIND) [PMID 15380516]; TRIM66 (BioGRID) [PMID 31753913]; TRIP6 (IntAct/BioGRID) [PMID 31980649]; TRMO (IntAct/BioGRID) [PMID 24412244]; TRMT6 (BIND) [PMID 15380516]; TSEN15 (IntAct/BioGRID) [PMID 31980649]; TSPAN32 (BIND) [PMID 15380516]; TTC9B (IntAct/BioGRID) [PMID 25640309]; TTYH2 (BioGRID) [PMID 28205554]; TUBB6 (IntAct/BioGRID) [PMID 35384245].
ERBB2 interacts with TUFM (IntAct) [PMID 24189400]; TVP23B (IntAct/BioGRID) [PMID 31980649]; TXK (IntAct/BioGRID) [PMID 16273093, 22973453]; TXN (IntAct/BioGRID) [PMID 31980649]; TYMP (IntAct/BioGRID) [PMID 31980649]; TYRO3 (BioGRID) [PMID 30898150]; UBA52 (DIP/HPRD) [PMID 12239347, 19218427, 19933325]; UBASH3B (IntAct) [PMID 24189400]; UBB (DIP/HPRD) [PMID 12239347, 19218427, 19933325]; UBC (IntAct/DIP/HPRD) [PMID 12239347, 19218427, 19933325]; UBE2N (IntAct/BioGRID) [PMID 35384245]; UNC45B (IntAct) [PMID 25036637]; UQCC1 (BIND) [PMID 15380516]; USP2 (BioGRID) [PMID 19436748]; USP9X (IntAct/BioGRID) [PMID 35384245]; UTP18 (IntAct/BioGRID) [PMID 25640309]; UVRAG (BIND) [PMID 15380516]; VAPA (IntAct/BioGRID) [PMID 24189400, 31980649]; VAPB (IntAct/BioGRID) [PMID 24189400, 26496610, 35384245]; VAV1 (IntAct/BioGRID) [PMID 16273093, 22973453, 31585087]; VAV2 (IntAct/BioGRID) [PMID 16273093, 22973453]; VAV3 (IntAct/BioGRID) [PMID 16273093, 22973453]; VIRMA (BioGRID) [PMID 29507755]; VSIG4 (BioGRID) [PMID 26186194]; WASL (HPRD) [PMID 17092940].
ERBB2 interacts with WDR6 (IntAct/BioGRID) [PMID 35384245]; WEE1 (BIND) [PMID 15380516]; XIAP (IntAct) [PMID 34591642]; XPO1 (IntAct/BioGRID) [PMID 16314522, 35384245]; YES1 (BioGRID) [PMID 22973453]; YWHAE (IntAct) [PMID 36931259]; YWHAQ (IntAct) [PMID 24189400]; YWHAZ (IntAct/BioGRID) [PMID 31980649]; ZAP70 (BioGRID) [PMID 22973453]; ZFAND1 (IntAct/BioGRID) [PMID 31980649]; ZFAT (BIND) [PMID 15380516]; ZMAT2 (IntAct/BioGRID) [PMID 31980649]; ZMYND8 (IntAct/BioGRID) [PMID 31980649]; ZNF146 (IntAct/BioGRID) [PMID 35384245]; ZNF189 (IntAct/BioGRID) [PMID 24412244]; ZNF280C (IntAct/BioGRID) [PMID 26496610]; ZNF532 (IntAct/BioGRID) [PMID 31980649]; ZNF622 (IntAct/BioGRID) [PMID 26496610]; ZPR1 (BIND) [PMID 15380516].
ERBB2 is in a complex with EGFR (CORUM) [PMID 10805725]; GDF15 (CORUM) [PMID 29636108]; L1CAM (CORUM) [PMID 22815787]; MEMO1 (CORUM) [PMID 15156151]; PIK3C2A (CORUM) [PMID 10805725]; PIK3C2B (CORUM) [PMID 10805725]; SHC1 (CORUM) [PMID 15156151].